superoxide anion generation
Sus scrofa, Gene Ontology annotations

The enzymatic generation of superoxide, the superoxide anion O2- (superoxide free radical), or any compound containing this species, by a cell in response to environmental stress, thereby mediating the activation of various stress-inducible signaling pathways.

Identifier: GO:0042554
Synonyms: superoxide release
Parent terms: is a superoxide metabolic process
Aspect: biological process
Evidence codes: IBA biological aspect of ancestor; IEA electronic annotation; ISS sequence or structural similarity

Genes annotated directly (2):
- CYBB (cytochrome b-245 beta chain): involved in, IEA; ISS; IBA
- TAFA4 (TAFA chemokine like family member 4): involved in, IEA

Genes annotated directly: involved in, IBA; IEA (6):
- CYBA (cytochrome b-245 alpha chain)
- NCF1 (neutrophil cytosolic factor 1)
- NCF2 (neutrophil cytosolic factor 2)
- NOX1 (NADPH oxidase 1)
- NOX4 (NADPH oxidase 4)
- NOX5 (NADPH oxidase 5)

Genes annotated directly: involved in, IBA (6):
DUOX1, NOXA1, DUOX2, NOX3, NOXO1, SH3PXD2A
